Set: Chromosome 5 uniparental disomy
Species: Homo sapiens
Database: Enrichr library Rare Diseases AutoRIF ARCHS4 Predictions
Set type: genes associated with a disease
Resource: https://amp.pharm.mssm.edu/geneshot/

Genes (200):
NUP50, TMEM154, WIPF1, UBR5, ZNF185, TRIP12, MBNL1, USP24, MNDA, BIRC6, USP44, SP1, CDC42SE1, CYB5R4, UGP2, MC2R, PRR14L, IL17RA, STAT5B, TCF20, CR1, CSF2RB, STRN, FHIP1A, SERBP1,
L1TD1, TNFRSF10C, PHC1, TLR1, ARFGEF1, RBM47, HACD4, TRIM71, SMG1, MINDY1, NBEAL2, TLR6, AMD1, CYP11A1, G3BP1, CBL, IRAK3, SRCAP, NCOA3, SCARB1, LRBA, RNF213, FGL2, CRYBG1, BACH1,
NR5A1, ATP11B, SIRT1, TRANK1, MAPK14, NCOA4, DSC2, ACTR2, CD2AP, ERBIN, CFLAR, SIRPB1, STEAP4, TET2, VNN2, LYST, HUWE1, STK4, PARP14, SPTLC2, UTP20, N4BP3, MSH2, LYVE1, MBTD1,
SMCHD1, EPHA1, ATM, TCP11L2, HEATR1, PTPRC, LYN, PCNX1, AKAP13, ZDHHC20, FPR2, WAPL, SP3, LMNB1, ZNF592, ABHD12B, MED13, RESF1, CYP21A2, KIF2A, SPG11, AGO2, UTRN, ELF1, HSPD1,
CASP4, EP300, PIK3CG, TUT7, EVI2B, ZFP42, GLT1D1, RABGAP1L, STAR, PTBP3, CYP11B1, SSH2, DDX17, JARID2, DIAPH1, MBOAT1, WDFY3, DDX60L, LIPN, HIPK1, HLA-E, NUFIP2, AHCTF1, AKAP19, SPOPL,
TRAPPC10, SLC6A6, SORL1, GRAMD1B, CNOT1, USP15, DNMT3B, RIPOR2, ATXN3, LRRK2, VRTN, SEPHS1, CYP17A1, MXD1, HSD3B2, MED13L, TREML2, STK26, EPB41, DAPP1, NRK, TRRAP, TLN1, MAP3K5, SELP,
SULT2A1, RREB1, CRIPTO, ADAR, IGF2R, CIMIP2B, DOCK8, TLR8, RMND5A, IQGAP1, KLF3, ZNF217, SLC40A1, NIN, GNRHR, GCA, MDN1, SPRR2D, SLC38A1, MCL1, USP32, FOXO4, PLXDC2, RASSF3, EIF4B,
HNRNPU, DOCK11, FDX1, PANK3, KRT78, MAX, APAF1, VCL, P2RY13, SLK, NUP153, FREM2, DOCK5, RNF169, OSBPL8, XPO6, KDM3B, PPP4R3A, DHCR24, RANBP2, RDH12, TECPR2, ALOX12, FYB1, WDR26
